# Articular chondrocyte, Arthrosis

Organism: Mus musculus
Source: CellMarker 2.0
Tissue: Arthrosis
Condition: normal

Marker genes (1):
- Col22a1 (collagen, type XXII, alpha 1): experiment (PMID 31522976)

Papers: Lgr5 and Col22a1 Mark Progenitor Cells in the Lineage toward Juvenile Articular Chondrocytes. Stem cell reports 2019 (PMID 31522976)
